Relations of Homo sapiens MAGEF1 in curated interaction databases, through Pathway Commons

MAGEF1 interacts with DDI2 (BioGRID) [PMID 33961781]; E2F1 (BIND) [PMID 12629508, 12808131]; ECHDC1 (BioGRID) [PMID 33961781]; EID1 (IntAct/BioGRID) [PMID 21364888]; EID2 (IntAct/BioGRID) [PMID 21364888]; EID2B (IntAct/BioGRID) [PMID 21364888]; FBXW7 (BioGRID) [PMID 25720964]; FTL (BioGRID) [PMID 33961781]; FTO (BioGRID) [PMID 33961781]; HARS2 (BioGRID) [PMID 33961781]; HDAC6 (BioGRID) [PMID 29225034]; KPNB1 (BioGRID) [PMID 33961781]; LHFPL2 (BioGRID) [PMID 33961781]; MAT2A (BioGRID) [PMID 29225034]; MAX (BIND) [PMID 12808131]; MDFI (IntAct/BioGRID) [PMID 25416956, 31515488, 32296183]; MMS19 (BioGRID) [PMID 29225034]; MPI (BioGRID) [PMID 33961781]; MRPL4 (BioGRID) [PMID 29225034]; MYC (BIND) [PMID 12808131]; NSMCE1 (IntAct/BioGRID) [PMID 20864041, 29225034, 33961781]; PGRMC1 (BioGRID) [PMID 29225034]; PHF7 (BioGRID) [PMID 25590999]; PIPSL (BioGRID) [PMID 33961781]; PPM1G (BioGRID) [PMID 29225034].
MAGEF1 interacts with PPP1R12A (BioGRID) [PMID 33961781]; PYGM (BioGRID) [PMID 33961781]; RAP1B (BioGRID) [PMID 33961781]; RB1 (BIND) [PMID 12629508]; SMCHD1 (BioGRID) [PMID 33961781]; TAF1 (BIND) [PMID 12808131]; TFAM (BioGRID) [PMID 29225034]; TPP1 (BioGRID) [PMID 29225034]; TRAIP (BioGRID) [PMID 25590999]; TRIM27 (IntAct/BioGRID) [PMID 20864041].